# abnormal sensory perception

Organism: Drosophila melanogaster
Source: FlyBase phenotype annotations (phenotypic class, or the anatomical structure affected)
Aspect: phenotypic class

Phenotype that is any abnormality in sensory perception (GO:0007600). 'sensory perception' is defined as: 'The series of events required for an organism to receive a sensory stimulus, convert it to a molecular signal, and recognize and characterize the signal. This is a neurological process.'

Genes whose perturbation gives this phenotype (16):
- alphaTub84B (alpha-Tubulin at 84B): αTub84B<K40A> (larval stage) PMID:30355484
- Atat (alpha-tubulin acetylase): Atat<KO> (larval stage) PMID:30355484
- CG11951 (uncharacterized protein): CG11951<f00339> (third instar larval stage) PMID:25891934
- Cirl (Calcium-independent receptor for alpha-latrotoxin): Cirl<T-A> (larval stage) PMID:28784204; Cirl<KO.attP.w-> (larval stage) PMID:28784204; Cirl<N-RFP> (larval stage) PMID:28784204; 1 more
- Culd (CUB and LDLa domain): Culd<e01982> (adult stage) PMID:26598556
- Ggamma30A (G protein gamma subunit 30A): Gγ30A<e00834> PMID:20357107
- Gr28b (Gustatory receptor 28b): Gr28b<MB03888> PMID:21068723; Gr28b<c01884> PMID:21068723
- Gr33a (Gustatory receptor 33a): Gr33a<1> (adult stage) PMID:26524963; Gr33a<GAL4> (adult stage) PMID:26524963; Gr33a<1> (larval stage) PMID:26524963
- Gr93a (Gustatory receptor 93a): Gr93a<3> (larval stage) PMID:26524963; Gr93a<3> (adult stage) PMID:26524963
- ham (hamlet): ham<unspecified> (third instar larval stage) PMID:25891934
- Ndg (Nidogen): Ndg<Δ1.4> (third instar larval stage) PMID:30567930; Ndg<Δ0.4> (third instar larval stage) PMID:30567930
- rdgB (retinal degeneration B): rdgB<9> (adult stage) PMID:26203165
- Tmc (Transmembrane channel-like): Tmc<f01875> (adult stage) PMID:27478019; Tmc<1> (adult stage) PMID:27478019
- TrpA1 (Transient receptor potential cation channel A1): TrpA1<unspecified> (somatic clone) PMID:21068723; TrpA1<unspecified> PMID:21068723
- Uch (Ubiquitin carboxy-terminal hydrolase): Uch<C93S> (adult stage, progressive, recessive) PMID:38212312; Uch<KO> (adult stage, progressive, recessive) PMID:38212312
- Ypel (Yippee-like): Ypel<T1-6> (larval stage) PMID:32461240

Further genes annotated to more specific terms (295):
AcCoAS, acd(2)5D10, acd(2)5E8, acd(2)5F3, acd(2)5G23, acd(2)5L3, acd(2)5M38, acd(2)5M7, acd(2)5M8, acd(2)5N15, acd(2)5N17, acd(2)5N18, acd(2)5N29, acd(2)5N30, acj6, ami, amn, Amt, ana, Ank2, anox, Arr1, Arr2, aru, ato,
ATP8B, Balat, BG00386, BG01047, BG01084, BG01095, BG01533, BG01563, BG01564, BG01574, BG01672, BG01686, BG01693, BG01707, BG01803, BG01909, BG01918, BG02022, BG02053, BG02169, BG02181, BG02209, BG02314, BG02320, BG02348,
BG02386, BG02439, BG02491, BG02510, BG02601, BG02745, bin3, Bmcp, btv, bw, Calr, Cam, CAP, Cby, Cep290, CG10939, CG13377, CG14636, CG14693, CG42260, CG42699, CG8086, CG9313, CheB42a, ck,
cpo, ct, dare, DAT, dati, DCX-EMAP, Dhc1, Dhc36C, Dhc93AB, dia, DJ-1alpha, dj-1beta, Dnaaf3, Dnaaf4, Dnaaf6, Dnah3, Dnai2, dnc, Dop1R1, Dop1R2, dpr1, Dscam1, Dyrk2, DZIP1, eag,
east, esg, eya, f, fd3F, ftz-f1, fuss, futsch, Galphao, Galphas, gb, geko, Ggamma1, gig, gl, GluClalpha, Gr22e, Gr22f, Gr32a, Gr39b, Gr47a, Gr59c, Gr5a, Gr61a, Gr63a,
Gr64a, Gr64e, Gr64f, Gr98b, Gtd, gusA, gusE, gustA, gustB, gustC, gustD, gustE, gustM, GustR, GustS, Gyc89Da, Gyc89Db, HDAC6, hmw, homer, Hpb, iav, inaD, Indf, INPP5E,
Inx2, iPLA2-VIA, Ir64a, Ir75a, Ir76b, Ir7a, Ir84a, Ir8a, Ir94b, Itgbn, jus, Kap3, kek4, Klp64D, Klp68D, kn, ktub, lilli, Lim1, LIMK1, Lrrk, lush, lz, mas, mbm,
Mer, mir-279, Moe, mRNA-cap, mtgo, Mvl, mys, Naam, NaCP60E, nan, neur, nompA, nompB, nompC, nompE, nompF, nompI, nompJ, norpA, Nup188, Oct-TyrR, olfA, olfactory-defective-A, olfB, olfF,
olfJ106, olfJ11, olfJ147, olfJ150, olfJ78, olfS20, olfS51, Or43b, Or67d, Or83c, Orco, Oseg4, Osi23, ota2, Ota3, ota5, ota7, OtopLa, pain, Paip1, para, park, pdm3, Piezo, Pink1,
Pino, Pka-C1, Plc21C, Plp, Poxn, ppk28, pros, Prps, psq, ptg, Pzl, raskol, rdgA, rempA, rempD, Rfx, Rh5, Rh6, RhoGAP18B, Root, Rtnl1, rut, santa-maria, sca, scrib,
sd, sei, Sema5c, sesB, sgl, Sh, shakB, SKIP, SLIRP1, smi26D, smi27E, smi28E, smi45E, smi51A, smi61A, smi65A, smi98B, Snmp1, Sod2, sosie, Spn, ss, stops, sws, tai,
tilB, tko, Tmhs, tous, Trhn, trp, trpl, Ubc4, Ubr3, unc, uncl, vainsB, vainsE, Vha100-1, Vha68-1, Wdr92, wtrw, Xrp1, yuri, Zmynd10

Identifier: FBcv:0000681
Synonyms: sensory perception defective
Parent terms: is a phenotype
Child terms with annotated genes: abnormal smell perception (160); abnormal taste perception (49); abnormal auditory perception (97); abnormal touch perception (9); abnormal visual perception (7)
